Gene set: MRPL13
Species: Homo sapiens
Database: Enrichr library huMAP
Set type: proteins that physically interact with the named protein or belong to its complex
Resource: http://proteincomplexes.org/

Genes (18):
- MRPL12 (mitochondrial ribosomal protein L12)
- MRPL19 (mitochondrial ribosomal protein L19)
- MRPL21 (mitochondrial ribosomal protein L21)
- MRPL28 (mitochondrial ribosomal protein L28)
- MRPL3 (mitochondrial ribosomal protein L3)
- MRPL32 (mitochondrial ribosomal protein L32)
- MRPL34 (mitochondrial ribosomal protein L34)
- MRPL38 (mitochondrial ribosomal protein L38)
- MRPL4 (mitochondrial ribosomal protein L4)
- MRPL43 (mitochondrial ribosomal protein L43)
- MRPL47 (mitochondrial ribosomal protein L47)
- MRPL48 (mitochondrial ribosomal protein L48)
- MRPL52 (mitochondrial ribosomal protein L52)
- MRPL53 (mitochondrial ribosomal protein L53)
- MRPL54 (mitochondrial ribosomal protein L54)
- MRPL58 (mitochondrial ribosomal protein L58)
- MRPL9 (mitochondrial ribosomal protein L9)
- MTERF3 (mitochondrial transcription termination factor 3)
